actin nucleation
Macaca mulatta, Gene Ontology annotations

The initial step in the formation of an actin filament, in which actin monomers combine to form a new filament. Nucleation is slow relative to the subsequent addition of more monomers to extend the filament.

Identifier: GO:0045010
Synonyms: actin filament nucleation
Parent terms: is a actin filament organization
Child terms with annotated genes: Arp2/3 complex-mediated actin nucleation (18); 'de novo' actin filament nucleation (1)
Aspect: biological process
Evidence codes: IEA electronic annotation

Genes annotated directly: involved in, IEA (7):
- LMOD3 (leiomodin 3)
- LMOD1 (leiomodin 1)
- SPIRE2 (spire type actin nucleation factor 2)
- FMN2 (formin 2)
- FMN1 (formin 1)
- SPIRE1 (spire type actin nucleation factor 1)
- LMOD2 (leiomodin 2)

Further genes annotated to more specific terms (18):
ARPC4 JMY ARPC5L TRIM27 WASHC1 ARPC5 WHAMM ACTR3 ACTR2 ARPC1B TTLL3 ARPC3 WIPF3 ARPC1A ARPC2 ACTR3B A0A1D5QYU5 IQGAP2
